Organism: Homo sapiens
Source: miEAA, miRWalk Diseases mature

microRNAs (20):
- hsa-miR-100-5p
- hsa-miR-101-3p
- hsa-miR-122-5p
- hsa-miR-124-3p
- hsa-miR-125a-5p
- hsa-miR-135a-5p
- hsa-miR-183-5p
- hsa-miR-191-5p
- hsa-miR-203a-3p
- hsa-miR-20a-5p
- hsa-miR-21-5p
- hsa-miR-216a-5p
- hsa-miR-217-5p
- hsa-miR-221-3p
- hsa-miR-26a-5p
- hsa-miR-29b-3p
- hsa-miR-326
- hsa-miR-335-5p
- hsa-miR-362-3p
- hsa-miR-451a

microRNA set: Recurrence
